Organism: Rattus norvegicus
Source: Reactome, Enrichment Map gene sets
Note: members projected from human orthologs

Genes (3):
Cblif, Amn, Cubn

Pathway: Uptake of dietary cobalamins into enterocytes
Identifier: 10186261
